Organism: Homo sapiens
Source: Harmonizome dataset PFOCR Pathway Figure Associations 2023
Set type: pathway

Genes (21):
APP, BMF, BOLA1, CCL17, CCL3, EPO, IL13RA1, IL1B, IRF2, MB, NGF, NLRC4, NLRP12, NLRP3, NOD2, PSMB9, RB1, TAP1, TAP2, TGFB1, TLR9

Gene list: PMC2874322__F4
An Update on the Genetics of Atopic Dermatitis: Scratching the Surface in 2009 (Pathway Figure Optical Character Recognition, )
Study: PMC2874322
Link: https://pfocr.wikipathways.org/figures/PMC2874322__F4.html
